Organism: Mus musculus
Source: Gene Ontology annotations
Aspect: molecular function
Evidence codes: IDA direct assay; IEA electronic annotation; IPI physical interaction; ISO sequence orthology; ISS sequence or structural similarity

Genes annotated directly (8):
- Actn2 (actinin alpha 2): enables, IPI with Ldb3 (has input Ldb3) PMID:10391924
- Afdn (afadin, adherens junction formation factor): enables, ISO
- Isl1 (ISL1 transcription factor, LIM/homeodomain): enables, ISO; IEA
- Ldb1: enables, IDA PMID:8876198; IPI with Lhx3 PMID:9192866; IPI with Isl1 PMID:9192866; IDA PMID:9315627; 4 more
- Ldb2: enables, IPI with Lhx3 PMID:9192866; IPI with Isl1 PMID:9192866; ISS; IEA
- Ripk2 (receptor (TNFRSF)-interacting serine-threonine kinase 2): enables, IEA; ISO
- Rph3al (rabphilin 3A-like (without C2 domains)): enables, ISO; IEA
- Tln1 (talin 1): enables, IEA; ISO

GO term: LIM domain binding
Binding to a LIM domain (for Lin-11 Isl-1 Mec-3) of a protein, a domain with seven conserved cysteine residues and a histidine, that binds two zinc ions and acts as an interface for protein-protein interactions.
Identifier: GO:0030274
Parent terms: is a protein domain specific binding
